calcitonin binding
Bos taurus, Gene Ontology annotations

Binding to calcitonin, a peptide hormone responsible for reducing serum calcium levels by inhibiting osteoclastic bone reabsorption and promoting renal calcium excretion. It is synthesized and released by the C cells of the thyroid.

Identifier: GO:0032841
Parent terms: is a calcitonin family binding
Aspect: molecular function
Evidence codes: IEA electronic annotation

Genes annotated directly (1):
- CALCR (calcitonin receptor): enables, IEA
